chloride transmembrane transporter activity
Homo sapiens, Harmonizome dataset GO Molecular Function Annotations 2015

Catalysis of the transfer of chloride ions from one side of a membrane to the other. (Gene Ontology, GO_0015108)

Link: http://amigo.geneontology.org/amigo/term/GO:0015108
Set type: molecular function

Genes (85):
ANO1, ANO10, ANO2, ANO3, ANO4, ANO5, ANO6, ANO7, ANO8, ANO9, APOL1, BEST1, BEST2, BEST3, BEST4, BSND, CFTR, CLCA1, CLCA2, CLCA4, CLCC1, CLCN1, CLCN2, CLCN3, CLCN4,
CLCN5, CLCN6, CLCN7, CLCNKA, CLCNKB, CLIC1, CLIC2, CLIC3, CLIC4, CLIC5, CLIC6, FXYD1, FXYD3, GABRA1, GABRA2, GABRA3, GABRA4, GABRA5, GABRA6, GABRB1, GABRB2, GABRB3, GABRD, GABRE, GABRG1,
GABRG2, GABRG3, GABRP, GABRQ, GABRR1, GABRR2, GABRR3, GLRA1, GLRA2, GLRA3, GLRA4, GLRB, NMUR2, PCYOX1, SLC12A1, SLC12A2, SLC12A3, SLC12A4, SLC12A5, SLC12A6, SLC12A7, SLC12A9, SLC1A4, SLC26A1, SLC26A3,
SLC26A4, SLC26A6, SLC26A7, SLC26A8, SLC26A9, SLC4A1, SLC4A2, TTYH1, TTYH2, TTYH3
